# immunodeficiency 55

Organism: Rattus norvegicus
Source: Rat Genome Database disease ontology annotations
Evidence codes: ISO sequence orthology

A combined immunodeficiency characterized by intrauterine growth retardation and a defect in DNA replication causing impaired immune cell differentiation in the bone marrow resulting in natural killer cell deficiency and chronic neutropenia that has material basis in homozygous or compound heterozygous mutation in the GINS1 gene on chromosome 20p11.21.

Genes annotated directly (1):
- Gins1 (GINS complex subunit 1): ISO from OMIM; ISO from ClinVar PMID:25741868

Identifier: DOID:0111993
Synonyms: combined immunodeficiency due to GINS1 deficiency; IMD55
Parent terms: is a autosomal recessive disease; is a combined immunodeficiency
